# heparin biosynthetic process (GO:0030210)

Organism: Rattus norvegicus
Source: miEAA, GO Annotations indirect mature

microRNAs (1):
- rno-miR-21-5p
